# PMC5995178-oncotarget-09-26417-s003.docx-0-BCL6 BCL6

Organism: Homo sapiens
Source: Enrichr library Rummagene transcription factors
Set type: gene sets mined from supplementary tables of open-access papers
Resource: https://rummagene.com/

Genes (24):
RPL22, FOXO4, PAX7, SYK, FOXP1, RHOH, MYB, TLX1, CBFA2T3, BCR, ABL2, CDK6, HOXD11, ETV4, NR4A3, PRDM1, DEK, LASP1, SH3GL1, JAK1, TYK2, ARNT, PRRX1, NUP98

Study: PMC5995178
